GO term: epidermal lamellar body
Species: Macaca mulatta
Database: Gene Ontology annotations
Description: A specialized secretory organelle found in keratinocytes and involved in the formation of an impermeable, lipid-containing membrane that serves as a water barrier and is required for correct skin barrier function.
Identifier: GO:0097209
Parent terms: is a lamellar body
Child terms with annotated genes: epidermal lamellar body membrane (1)
Aspect: cellular component
Evidence codes: IEA electronic annotation

Genes annotated directly (3):
- ABCA12 (ATP binding cassette subfamily A member 12): located in, IEA
- KLK5 (kallikrein related peptidase 5): located in, IEA
- SPINK5 (serine peptidase inhibitor Kazal type 5): located in, IEA
